Organism: Arabidopsis thaliana
Source: Gene Ontology annotations
Aspect: biological process
Evidence codes: IBA biological aspect of ancestor; IDA direct assay; ISS sequence or structural similarity

Genes annotated directly (3):
- TS1: acts upstream of or within, ISS PMID:9358062
- CYP705A1 (cytochrome P450, family 705, subfamily A, polypeptide 1): involved in, IDA PMID:23570231; IDA PMID:25724638
- CYP82G1 (cytochrome P450, family 82, subfamily G, polypeptide 1): acts upstream of or within, IDA PMID:21088219 | involved in, IBA

Genes annotated directly: involved in, IBA (5):
TPS10, TPS-CIN, TPS14, AT3G25810, TPS03

Further genes annotated to more specific terms (29):
- AT1G31950 (Terpenoid cyclases/Protein prenyltransferases superfamily protein)
- AT1G33750 (Terpenoid cyclases/Protein prenyltransferases superfamily protein)
- AT1G48800 (Terpenoid cyclases/Protein prenyltransferases superfamily protein)
- AT1G48820 (Terpenoid cyclases/Protein prenyltransferases superfamily protein)
- AT1G66020 (Terpenoid cyclases/Protein prenyltransferases superfamily protein)
- AT1G70080 (Terpenoid cyclases/Protein prenyltransferases superfamily protein)
- AT2G23230 (Terpenoid cyclases/Protein prenyltransferases superfamily protein)
- AT3G14490 (Terpenoid cyclases/Protein prenyltransferases superfamily protein)
- AT3G14520 (Terpenoid cyclases/Protein prenyltransferases superfamily protein)
- AT3G14540 (Terpenoid cyclases/Protein prenyltransferases superfamily protein)
- AT3G29110 (Terpenoid cyclases/Protein prenyltransferases superfamily protein)
- AT3G29190 (Terpenoid cyclases/Protein prenyltransferases superfamily protein)
- AT3G29410 (Terpenoid cyclases/Protein prenyltransferases superfamily protein)
- AT3G32030 (Terpenoid cyclases/Protein prenyltransferases superfamily protein)
- AT4G20200 (Terpenoid cyclases/Protein prenyltransferases superfamily protein)
- AT4G20210 (Terpenoid cyclases/Protein prenyltransferases superfamily protein)
- AT4G20230 (terpenoid synthase superfamily protein)
- AT5G44630 (Terpenoid cyclases/Protein prenyltransferases superfamily protein)
- AT5G48110 (Terpenoid cyclases/Protein prenyltransferases superfamily protein)
- GGPS1 (geranylgeranyl pyrophosphate synthase 1)
- GGR (geranylgeranyl reductase)
- PDS3 (phytoene desaturase 3)
- PSY (PHYTOENE SYNTHASE)
- RIF10 (polyribonucleotide nucleotidyltransferase)
- TPS12 (terpenoid synthase 12)
- TPS13 (terpenoid synthase 13)
- TPS21
- Z-ISO (15-cis-zeta-carotene isomerase)
- ZDS (zeta-carotene desaturase)

GO term: terpene biosynthetic process
The chemical reactions and pathways resulting in the formation of terpenes, any of a large group of hydrocarbons made up of isoprene units.
Identifier: GO:0046246
Synonyms: terpene anabolism; terpene biosynthesis; terpene formation; terpene synthesis
Parent terms: is a isoprenoid biosynthetic process; is a terpene metabolic process; is a hydrocarbon biosynthetic process
Child terms with annotated genes: carotene biosynthetic process (5); monoterpene biosynthetic process (4); sesquiterpene biosynthetic process (23)
